Gene list: TG(20:1(11Z)/22:2(13Z,16Z)/22:5(7Z,10Z,13Z,16Z,19Z))
Species: Homo sapiens
Database: Harmonizome dataset HMDB Metabolites of Enzymes
Link: http://www.hmdb.ca/metabolites/HMDB50696
Set type: metabolite
Association: protein-metabolite associations by manual literature curation
Measurement: association by literature curation

Genes (34):
- APOA1 (apolipoprotein A1)
- APOA4 (apolipoprotein A4)
- APOA5 (apolipoprotein A5)
- APOB (apolipoprotein B)
- APOC3 (apolipoprotein C3)
- APOE (apolipoprotein E)
- CD36 (CD36 molecule (CD36 blood group))
- CEL (carboxyl ester lipase)
- CES1 (carboxylesterase 1)
- CETP (cholesteryl ester transfer protein)
- CPT1A (carnitine palmitoyltransferase 1A)
- CPT1B (carnitine palmitoyltransferase 1B)
- CPT2 (carnitine palmitoyltransferase 2)
- DGAT1 (diacylglycerol O-acyltransferase 1)
- DGAT2 (diacylglycerol O-acyltransferase 2)
- LIPA (lipase A, lysosomal acid type)
- LIPC (lipase C, hepatic type)
- LIPE (lipase E, hormone sensitive type)
- LIPF (lipase F, gastric type)
- LIPG (lipase G, endothelial type)
- LPL (lipoprotein lipase)
- MGLL (monoglyceride lipase)
- MOGAT1 (monoacylglycerol O-acyltransferase 1)
- MOGAT2 (monoacylglycerol O-acyltransferase 2)
- MOGAT3 (monoacylglycerol O-acyltransferase 3)
- MTTP (microsomal triglyceride transfer protein)
- P4HB (prolyl 4-hydroxylase subunit beta)
- PLB1 (phospholipase B1)
- PNLIP (pancreatic lipase)
- PNLIPRP1 (pancreatic lipase related protein 1)
- PNLIPRP2 (pancreatic lipase related protein 2 (gene/pseudogene))
- PNPLA3 (patatin like domain 3, 1-acylglycerol-3-phosphate O-acyltransferase)
- PNPLA4 (patatin like domain 4, phospholipase and triacylglycerol lipase)
- SLC27A1 (solute carrier family 27 member 1)
